# Fam173b

Organism: Mus musculus
Source: miEAA, miRTarBase mature

microRNAs (2):
mmu-miR-19b-3p, mmu-miR-301b-3p
